# Hartnup Disorder

Organism: Homo sapiens
Source: SMPDB, Enrichment Map gene sets

Genes (31):
SLC7A9, SLC12A3, SLC22A6, ATP1B1, ATP1A1, SCNN1G, SLC38A4, ATP1B3, SLC7A5, ATP1B2, CLCNKA, SLC12A1, ATP1A4, ATP1A2, SLC7A7, SLC12A6, NR3C2, SLC22A2, ATP1B4, SLC3A1, SLC6A20, SCNN1B, SLC7A6, SCNN1D, SCNN1A,
ATP1A3, SLC3A2, SLC7A8, SLC14A2, SLC1A1, FXYD2

Identifier: SMP0000189
